endolysosomal toll-like receptor signaling pathway
Rattus norvegicus, Gene Ontology annotations

The series of molecular signals initiated by a ligand binding to an endolysosomal pattern recognition receptor (PRR) of the toll-like family. PRRs bind pathogen-associated molecular pattern (PAMPs), structures conserved among microbial species.

Identifier: GO:0140894
Synonyms: endolysosomal pattern recognition receptor signaling pathway
Parent terms: is a cytoplasmic pattern recognition receptor signaling pathway
Child terms with annotated genes: toll-like receptor 3 signaling pathway (14); toll-like receptor 7 signaling pathway (5); toll-like receptor 8 signaling pathway (3); toll-like receptor 9 signaling pathway (12)
Aspect: biological process
Evidence codes: ISO sequence orthology

Genes annotated directly (1):
- Washc4 (WASH complex subunit 4): acts upstream of or within, ISO

Further genes annotated to more specific terms (25):
Cd86, Epg5, Havcr2, Irak1, Irak4, Irf1, Irf2, Irf5, Lgals9, Myd88, Nr1h4, Oas1a, Pik3ap1, Rftn1, Rnf170, Scimp, Ticam1, Tlr3, Tlr7, Tlr8, Tlr9, Tnf, Tnip2, Traf6, Unc93b1
